ITPase activity
Homo sapiens, Gene Ontology annotations

Catalysis of the reaction: ITP + H2O = IDP + H+ + phosphate.

Identifier: GO:0103023
Parent terms: is a ribonucleoside triphosphate phosphatase activity
Aspect: molecular function
Evidence codes: EXP inferred from experiment; IEA electronic annotation

Genes annotated directly (3):
- ENTPD1 (ectonucleoside triphosphate diphosphohydrolase 1): enables, EXP PMID:8529670; IEA
- ENTPD2 (ectonucleoside triphosphate diphosphohydrolase 2): enables, EXP PMID:10510450; IEA
- ENTPD3 (ectonucleoside triphosphate diphosphohydrolase 3): enables, EXP PMID:10231536; EXP PMID:11300774; IEA
